mir128a
Homo sapiens, Harmonizome dataset GeneRIF Biological Term Annotations

Set type: biological term
Association: gene-biological term associations from literature-supported statements describing functions of genes
Measurement: association by literature curation

Genes (10):
- MIR27B (microRNA 27b)
- EZH2 (enhancer of zeste 2 polycomb repressive complex 2 subunit)
- TNF (tumor necrosis factor)
- FADD (Fas associated via death domain)
- MIR128-1 (microRNA 128-1)
- IRS1 (insulin receptor substrate 1)
- BMI1 (BMI1 proto-oncogene, polycomb ring finger)
- FAS (Fas cell surface death receptor)
- ADORA2B (adenosine A2b receptor)
- MIR101-1 (microRNA 101-1)
